Organism: Homo sapiens
Source: Enrichr library OMIM Expanded
Set type: genes associated with a disease
Resource: http://www.omim.org/downloads

Genes (83):
ADCY1, ADCY2, ADCY5, ADORA2A, ADRB2, AHR, AIP, AKAP13, APC, ARHGEF4, ARNT, AXIN2, BUB1, CAV1, CAV3, CCND1, CDK1, CDX2, CEBPA, CGA, CREB1, CREBBP, CRHR1, CSNK2A1, CSNK2A2,
CTBP1, CTNNB1, CXCR2, DRD1, DRD2, EGFR, EP300, FOS, FUS, GIPC1, GNAI2, GNAQ, GNAS, GTF2B, HDAC2, HMGA2, HNF1A, HNF1B, HNF4A, HSP90AA1, IGF1R, IQGAP1, JAK1, JAK2, JAZF1,
KPNA2, LHB, LHCGR, MEN1, MSH3, MSH6, NCOR2, NFKB1, NHERF1, NR2F1, OPRD1, PIK3R1, PLAG1, POU2F1, PPARA, PPP2CA, PRKACA, PTEN, PTGIR, PTK2, PTPN13, PTPRK, PTPRU, RELA, RGS18,
SMAD1, STAT3, SUZ12, TFAP2A, THRA, TSHB, TSHR, VIPR1

Gene list: endometrial cancer
